Organism: Homo sapiens
Source: miEAA, GO Annotations indirect mature

microRNAs (300):
hsa-miR-340-5p, hsa-miR-584-5p, hsa-miR-7106-5p, hsa-miR-183-5p, hsa-miR-3685, hsa-miR-4284, hsa-miR-4695-3p, hsa-miR-4757-5p, hsa-miR-296-3p, hsa-miR-17-3p, hsa-miR-877-3p, hsa-let-7e-5p, hsa-miR-3150b-3p, hsa-miR-1268a, hsa-miR-371a-3p, hsa-miR-4270, hsa-miR-4644, hsa-miR-612, hsa-miR-519e-3p, hsa-miR-4743-3p, hsa-miR-584-3p, hsa-miR-940, hsa-miR-6744-3p, hsa-miR-6086, hsa-miR-7110-3p,
hsa-miR-548aq-3p, hsa-miR-4667-3p, hsa-miR-337-3p, hsa-miR-126-3p, hsa-miR-6133, hsa-miR-4510, hsa-miR-511-3p, hsa-miR-1247-3p, hsa-miR-223-5p, hsa-miR-7159-5p, hsa-miR-6781-5p, hsa-miR-586, hsa-miR-6877-5p, hsa-miR-6768-3p, hsa-miR-1913, hsa-miR-4521, hsa-miR-1273h-3p, hsa-miR-3187-5p, hsa-miR-5589-3p, hsa-miR-377-5p, hsa-miR-136-5p, hsa-miR-1468-3p, hsa-miR-548aj-5p, hsa-miR-181d-5p, hsa-miR-155-5p,
hsa-miR-384, hsa-miR-455-3p, hsa-miR-3691-3p, hsa-miR-181a-5p, hsa-miR-106b-5p, hsa-miR-519d-5p, hsa-miR-630, hsa-miR-410-3p, hsa-miR-33b-3p, hsa-miR-4720-5p, hsa-miR-526b-3p, hsa-miR-203a-3p, hsa-miR-4452, hsa-miR-4262, hsa-miR-548ah-3p, hsa-miR-6856-3p, hsa-miR-1290, hsa-miR-4742-3p, hsa-miR-548ae-3p, hsa-miR-148a-3p, hsa-miR-6769b-3p, hsa-miR-200a-3p, hsa-miR-132-3p, hsa-miR-6127, hsa-miR-4722-5p,
hsa-miR-4252, hsa-miR-25-3p, hsa-miR-3065-5p, hsa-miR-4683, hsa-miR-18a-3p, hsa-miR-30c-5p, hsa-miR-5001-3p, hsa-miR-3612, hsa-miR-5009-3p, hsa-miR-4753-5p, hsa-miR-3127-5p, hsa-miR-223-3p, hsa-miR-6758-5p, hsa-miR-548t-5p, hsa-miR-183-3p, hsa-miR-3910, hsa-miR-2355-5p, hsa-miR-1910-3p, hsa-miR-1-3p, hsa-miR-34a-5p, hsa-miR-1268b, hsa-miR-6860, hsa-miR-31-5p, hsa-miR-6791-3p, hsa-miR-3194-3p,
hsa-miR-369-3p, hsa-miR-450b-5p, hsa-miR-6821-5p, hsa-miR-548g-5p, hsa-miR-510-3p, hsa-miR-1249-5p, hsa-miR-6750-3p, hsa-miR-6893-5p, hsa-miR-4695-5p, hsa-miR-4486, hsa-miR-3183, hsa-miR-665, hsa-miR-25-5p, hsa-miR-22-5p, hsa-miR-6797-5p, hsa-miR-548j-3p, hsa-miR-3622b-5p, hsa-miR-4779, hsa-miR-6511a-5p, hsa-miR-4677-5p, hsa-miR-17-5p, hsa-miR-181b-5p, hsa-miR-1470, hsa-miR-519d-3p, hsa-miR-548aj-3p,
hsa-miR-3151-3p, hsa-miR-4649-3p, hsa-miR-335-5p, hsa-miR-4257, hsa-miR-557, hsa-miR-5093, hsa-miR-506-3p, hsa-miR-1301-3p, hsa-miR-15a-3p, hsa-miR-1279, hsa-miR-130a-3p, hsa-miR-6126, hsa-miR-6867-5p, hsa-miR-20b-5p, hsa-miR-6888-5p, hsa-miR-4768-3p, hsa-miR-146a-5p, hsa-miR-507, hsa-miR-4529-5p, hsa-miR-7160-5p, hsa-miR-378g, hsa-miR-342-3p, hsa-miR-627-3p, hsa-miR-4662a-5p, hsa-miR-491-3p,
hsa-miR-6130, hsa-miR-135a-5p, hsa-miR-765, hsa-miR-181c-5p, hsa-miR-29b-3p, hsa-miR-6765-3p, hsa-miR-5092, hsa-miR-615-3p, hsa-miR-187-3p, hsa-miR-144-5p, hsa-miR-185-5p, hsa-let-7b-5p, hsa-miR-4775, hsa-miR-3529-3p, hsa-miR-5189-5p, hsa-miR-4493, hsa-miR-6749-3p, hsa-miR-548x-3p, hsa-miR-106a-5p, hsa-miR-302f, hsa-miR-6845-3p, hsa-miR-9-3p, hsa-miR-7113-3p, hsa-miR-6507-5p, hsa-miR-29a-3p,
hsa-miR-130b-3p, hsa-miR-605-3p, hsa-miR-4796-3p, hsa-miR-664a-5p, hsa-miR-211-3p, hsa-miR-6808-5p, hsa-miR-6129, hsa-miR-3686, hsa-miR-130a-5p, hsa-miR-6844, hsa-miR-107, hsa-miR-485-5p, hsa-miR-4652-3p, hsa-miR-6856-5p, hsa-miR-6825-5p, hsa-miR-190a-3p, hsa-miR-5694, hsa-miR-4517, hsa-miR-3609, hsa-miR-1256, hsa-miR-3145-5p, hsa-miR-300, hsa-miR-7107-5p, hsa-miR-6516-5p, hsa-miR-574-5p,
hsa-miR-335-3p, hsa-miR-6787-3p, hsa-miR-148b-3p, hsa-miR-1236-3p, hsa-miR-548x-5p, hsa-miR-452-5p, hsa-miR-6807-5p, hsa-miR-24-3p, hsa-miR-5692b, hsa-miR-4762-3p, hsa-miR-5691, hsa-miR-658, hsa-miR-590-3p, hsa-miR-6881-3p, hsa-miR-6818-5p, hsa-miR-548f-5p, hsa-miR-1234-3p, hsa-miR-20a-5p, hsa-miR-5588-5p, hsa-miR-374b-5p, hsa-miR-6499-3p, hsa-miR-3678-3p, hsa-miR-548ah-5p, hsa-miR-548az-5p, hsa-miR-218-5p,
hsa-miR-3680-3p, hsa-miR-2116-5p, hsa-miR-4306, hsa-miR-145-5p, hsa-miR-29c-3p, hsa-miR-374a-5p, hsa-miR-5007-3p, hsa-miR-4784, hsa-miR-106a-3p, hsa-miR-4292, hsa-miR-4697-3p, hsa-miR-548n, hsa-miR-6074, hsa-miR-6829-3p, hsa-miR-186-5p, hsa-miR-3929, hsa-miR-4308, hsa-miR-5011-5p, hsa-miR-23c, hsa-miR-23a-3p, hsa-miR-221-5p, hsa-miR-215-5p, hsa-miR-4441, hsa-miR-3688-3p, hsa-miR-4314,
hsa-miR-192-5p, hsa-miR-4735-5p, hsa-miR-650, hsa-miR-548at-5p, hsa-miR-96-3p, hsa-miR-1910-5p, hsa-miR-4794, hsa-miR-221-3p, hsa-miR-1285-3p, hsa-miR-515-3p, hsa-miR-134-5p, hsa-miR-3163, hsa-miR-1827, hsa-miR-4707-3p, hsa-miR-19a-3p, hsa-miR-93-5p, hsa-miR-6791-5p, hsa-miR-5583-3p, hsa-miR-6805-3p, hsa-miR-222-3p, hsa-miR-219b-3p, hsa-miR-6754-5p, hsa-miR-4478, hsa-miR-320b, hsa-miR-4723-3p,
hsa-miR-769-5p, hsa-miR-6780a-3p, hsa-miR-506-5p, hsa-miR-4433a-3p, hsa-miR-26b-5p, hsa-miR-371b-3p, hsa-miR-143-3p, hsa-miR-548aw, hsa-miR-23b-3p, hsa-miR-6884-5p, hsa-miR-5692c, hsa-miR-2114-5p, hsa-miR-4666b, hsa-miR-324-3p, hsa-miR-8073, hsa-miR-548am-3p, hsa-miR-6781-3p, hsa-miR-2682-3p, hsa-miR-1277-5p, hsa-miR-125b-5p, hsa-miR-2467-3p, hsa-miR-375-3p, hsa-miR-3192-3p, hsa-miR-4799-3p, hsa-miR-124-3p

microRNA set: leukocyte tethering or rolling (GO:0050901)
